Organism: Homo sapiens
Source: Harmonizome dataset GO Biological Process Annotations 2015
Set type: biological process

Genes (17):
- CYP2R1 (cytochrome P450 family 2 subfamily R member 1)
- AKR1A1 (aldo-keto reductase family 1 member A1)
- CYP27A1 (cytochrome P450 family 27 subfamily A member 1)
- CYP4F2 (cytochrome P450 family 4 subfamily F member 2)
- RGN (regucalcin)
- CYP27B1 (cytochrome P450 family 27 subfamily B member 1)
- MMAB (metabolism of cobalamin associated B)
- CYP4F12 (cytochrome P450 family 4 subfamily F member 12)
- MMAA (metabolism of cobalamin associated A)
- RFK (riboflavin kinase)
- BCO1 (beta-carotene oxygenase 1)
- PSAT1 (phosphoserine aminotransferase 1)
- MMACHC (metabolism of cobalamin associated C)
- UBIAD1 (UbiA prenyltransferase domain containing 1)
- PNPO (pyridoxamine 5'-phosphate oxidase)
- PLTP (phospholipid transfer protein)
- CYP3A4 (cytochrome P450 family 3 subfamily A member 4)

Set: vitamin biosynthetic process
The chemical reactions and pathways resulting in the formation of a vitamin, one of a number of unrelated organic substances that occur in many foods in small amounts and that are necessary in trace amounts for the normal metabolic functioning of the body. (Gene Ontology, GO_0009110)
Link: http://amigo.geneontology.org/amigo/term/GO:0009110
